Organism: Homo sapiens
Source: Gene Ontology annotations
Aspect: molecular function
Evidence codes: IBA biological aspect of ancestor

Genes annotated directly (2):
- GCG: enables, IBA
- GIP (gastric inhibitory polypeptide): enables, IBA

GO term: glucagon receptor binding
Binding to a glucagon receptor.
Identifier: GO:0031769
Parent terms: is a G protein-coupled receptor binding
